Gene set: MP_CALCIFIED_ARTERY
Species: Mus musculus
Database: MSigDB 2026.2.Mm, Mammalian Phenotype Ontology
Description: pathologic deposition of calcium salts in the arteries
Exact source: MP:0006133

Members (11):
Abcc6, Fam20a, Tnfrsf11b, Fbn1, Galnt3, Enpp1, Lmna, Tmem174, Kl, Ank, Mgp
